Phenotype: Abnormality of tumor necrosis factor secretion
Species: Homo sapiens
Database: Human Phenotype Ontology gene annotations
Description: An abnormality in the production or cellular release of tumor necrosis factor.
Identifier: HP:0011118
Synonyms: Abnormality of cachectin secretion; Abnormality of cachexin secretion; Abnormality of tumour necrosis factor secretion
Parent terms: is a Abnormality of cytokine secretion

Genes with this phenotype in their diseases (6):
- MEFV (MEFV innate immunity regulator, pyrin): Sweet syndrome (ORPHA:3243, frequent)
- PRF1 (perforin 1): Familial hemophagocytic lymphohistiocytosis (ORPHA:540, very frequent)
- PTPN6 (protein tyrosine phosphatase non-receptor type 6): Sweet syndrome (ORPHA:3243, frequent)
- STX11 (syntaxin 11): Familial hemophagocytic lymphohistiocytosis (ORPHA:540, very frequent)
- STXBP2 (syntaxin binding protein 2): Familial hemophagocytic lymphohistiocytosis (ORPHA:540, very frequent)
- UNC13D (unc-13 homolog D): Familial hemophagocytic lymphohistiocytosis (ORPHA:540, very frequent)
